RP11-713H12.2
Homo sapiens, miEAA, NPInter mature

microRNAs (2):
hsa-miR-431-5p, hsa-miR-668-3p
